RPF2
Homo sapiens, miEAA, miRTarBase mature

microRNAs (81):
hsa-miR-3689e, hsa-miR-548t-5p, hsa-miR-3929, hsa-miR-20a-5p, hsa-miR-3920, hsa-miR-17-5p, hsa-miR-301a-3p, hsa-miR-6888-3p, hsa-miR-885-3p, hsa-miR-525-5p, hsa-miR-106a-5p, hsa-miR-616-5p, hsa-miR-654-3p, hsa-miR-19b-3p, hsa-miR-29a-5p, hsa-miR-298, hsa-miR-4760-5p, hsa-miR-6511a-5p, hsa-miR-19a-3p, hsa-miR-3689b-5p, hsa-miR-130a-3p, hsa-miR-6884-5p, hsa-miR-3613-3p, hsa-miR-1827, hsa-miR-519d-3p,
hsa-miR-6771-5p, hsa-miR-4295, hsa-miR-5696, hsa-miR-519a-3p, hsa-miR-4660, hsa-miR-371a-5p, hsa-miR-5590-3p, hsa-miR-526b-3p, hsa-miR-4796-3p, hsa-miR-301b-3p, hsa-miR-454-3p, hsa-miR-4729, hsa-miR-142-5p, hsa-miR-6746-5p, hsa-miR-506-5p, hsa-miR-4478, hsa-miR-3689f, hsa-miR-372-5p, hsa-miR-548ah-5p, hsa-miR-373-5p, hsa-miR-130b-3p, hsa-miR-4522, hsa-miR-1910-3p, hsa-miR-665, hsa-miR-7977,
hsa-miR-371b-5p, hsa-miR-3180-5p, hsa-miR-3529-3p, hsa-miR-3689a-5p, hsa-miR-519c-3p, hsa-miR-3609, hsa-miR-520a-5p, hsa-miR-3120-5p, hsa-miR-106b-5p, hsa-miR-93-5p, hsa-miR-8061, hsa-miR-340-5p, hsa-miR-5197-5p, hsa-miR-519b-3p, hsa-miR-4649-3p, hsa-miR-5690, hsa-miR-6510-3p, hsa-miR-522-3p, hsa-miR-20b-5p, hsa-miR-485-5p, hsa-miR-3664-5p, hsa-miR-224-3p, hsa-miR-3666, hsa-miR-548az-5p, hsa-miR-942-5p,
hsa-miR-3065-5p, hsa-miR-488-5p, hsa-miR-6758-3p, hsa-miR-335-5p, hsa-miR-4694-3p, hsa-miR-7160-5p
